Organism: Homo sapiens
Source: ChEA3 tissue library, hematopoietic
Content: genes co-expressed with the factor in samples of this tissue

Co-expressed genes (300):
OTX2, SOX2, SOX14, C2CD4C, KCNS3, EEF1A2, DUSP9, KIF1A, RP11-573D15.1, POU5F1, EMILIN3, GPC3, SOX21, COL2A1, NKX6-1, GBX1, PALM3, NKX2-2, LINGO1, SMIM10L2A, SALL3, ART5, CAMSAP3, PEG10, GPC4,
GABRA5, C1QL4, GOLGA2P7, AL590762.7, TMEM59L, SYPL2, GPRC5B, CNN2P12, DUX4L51, AC004837.3, RP11-756P10.1, RP11-419L9.1, TSPY12P, RP11-630H24.4, CTD-3051L14.14, RBMY2HP, RP3-344J20.1, RPS27P12, AP000351.13, PPP2R2DP1, PRSS41, WASF5P, RP11-10F11.3, RP11-44K6.5, OR8X1P,
RP13-75G22.1, BPIFA1, TRIM51G, ECEL1P3, OR2K2, RP11-66C24.1, RP11-635O16.1, C8B, RP11-685B14.3, RP11-598G2.1, CYSTM1, OR8B2, ANKRD20A10P, RARRES2P7, OR5B19P, SPACA4, SLC25A18P1, OR4A12P, FAM131C, SYNDIG1L, RP11-157K17.5, CTB-49A3.1, RP11-331H2.3, EDDM3A, AC009947.5,
UGT1A4, IRX1P1, AC000077.2, OR2T10, CCNO, RP11-63N3.2, CTB-47B8.5, GSTM3P1, SHISA3, KCNA4, HOXD13, GAPDHP56, RP11-20B24.3, KCNJ4, RP11-746P2.3, OR4X2, CBS, ELOVL2, VN1R11P, AC138035.3, VIM2P, TMEM54, PBX2P1, MACO1, LMOD3,
RP11-178C3.8, OR2B3, MT4, C3orf36, ZNF648, KISS1R, MTCO1P31, VAX2, TAS2R60, SH2D5, CTD-2350C19.5, MTND2P14, DAZL, KCNF1, ADGRA1, HMGN2P16, PTPRU, CR392000.1, PDCL2, NALF2, MRPS5P3, RP11-163O19.11, NEK2P2, CHCHD2P1, C2orf78,
SMTNL2, TMEM232, OTOP3, FA2H, SLC26A10P, GUCY2GP, OR7E2P, OR2T12, RP11-857B24.2, RP11-618M23.1, LHX2, RP1-253B10.1, PRIMA1, CD200R1L, C1DP3, RP11-756P10.7, CDIPTOSP, SLC7A3, GNG13, CSN3, RPL4, SAMD4A, VWA1, C1QL1, CTD-2119L1.1,
GAPDHP49, APOOP2, SLC28A1, ASPNAT, GPSM3, RP11-545A16.3, PACSIN3, RP11-3J11.1, MDK, OFD1P10Y, RP11-313E19.1, PRSS22, RPRM, FUCA1P1, FOXD3, IFNL2, RP11-126O22.3, AC006987.6, MGAT4D, COL26A1, B4GALNT4, DEFB105A, CYP1D1P, RP11-989E6.13, MARK2P11,
RP11-556I14.3, RP11-648M2.1, GBX2, EFNA2, KRT18P40, TRIM13, RP11-5P18.10, XPO6P1, JAG2, TUBB2B, ZNF385B, TRABD2B, PLAAT1, FAM74A3, TPTE2P3, RP11-547L9.1, RP11-557F20.2, CRYBB3, RP11-713C19.1, CYP2AC1P, SCARF2, DPYSL5, POU3F2, NF1P4, XXYAC-YM21GA2.1,
SAPCD2, GAPDHP17, RP11-601I15.1, S100A12, RP11-580J4.1, DNAJB3P, PLEKHA5, CNGA3, HS6ST2, NKX3-2, FEZF1, RP11-864N7.1, ARHGEF25, ABCB11, KLHL17, RP11-231C14.8, HIF1AP1, CTXN1, MTCYBP11, B4GALNT1, UCHL1, CD276, GIP, PRAMEF20, ISCA1P3,
UBE2S, LGI2, BRSK2, MTA3, VPS37D, SPANXN5, RP11-152F13.10, DEFB110, RP11-472G23.3, IRS4, DAZAP2P1, RP11-167P22.5, CELSR2, LGR4, CTC-459F4.7, FNDC4, RIMS4, PKM, ARHGAP39, RCOR2, CBARP, AC009502.1, FAM177A1P1, MIX23, FZD9,
RPL23AP94, PHYHIP, RP11-357K9.2, CHCHD2P3, EFNB1, CTC-535M15.1, EIF3KP2, IRX2-DT, NACAP5, RP11-126O22.4, PPP4R4, RAC3, SLC2A3P4, AC008265.2, MTND5P25, KLRG2, FOXA1, PLK1, ABCA3, YTHDF1P1, CERS1, EN2, AC013470.6, PFN2, TOMM40,
HOXD12, SUPT4H1P2, ALX1, CDX2, SLC17A2, OTOR, MID1, PSAT1, RP11-118N24.2, STMP1, PGBD2, RP11-455B2.9, TRIM9, DLX5, EPOP, ENAH, CKAP2P1, ATP4A, SULT6B1, ADAM11, RP11-539D10.2, WNK2, HOXA13, H1-8, OR4V1P

Transcription factor: HOXC13 (homeobox C13)
